# HP_ACUTE_ENCEPHALOPATHY

Organism: Homo sapiens
Source: MSigDB 2026.2.Hs, Human Phenotype Ontology

Acute encephalopathy

Members (20):
- ABCB1 (ATP binding cassette subfamily B member 1)
- ACY1 (aminoacylase 1)
- ATP5F1A (ATP synthase F1 subunit alpha)
- COG8 (component of oligomeric golgi complex 8)
- FBP1 (fructose-bisphosphatase 1)
- GCDH (glutaryl-CoA dehydrogenase)
- HMGCL (3-hydroxy-3-methylglutaryl-CoA lyase)
- MPV17 (mitochondrial inner membrane protein MPV17)
- MYRF (myelin regulatory factor)
- NAGS (N-acetylglutamate synthase)
- NDUFS4 (NADH:ubiquinone oxidoreductase subunit S4)
- PCCA (propionyl-CoA carboxylase subunit alpha)
- PCCB (propionyl-CoA carboxylase subunit beta)
- PCK1 (phosphoenolpyruvate carboxykinase 1)
- PCK2 (phosphoenolpyruvate carboxykinase 2, mitochondrial)
- RANBP2 (RAN binding protein 2)
- SLC22A5 (solute carrier family 22 member 5)
- SLC25A15 (solute carrier family 25 member 15)
- SQOR (sulfide quinone oxidoreductase)
- TRAF3 (TNF receptor associated factor 3)

Exact source: HP:0006846
